SARS-CoV perturbation; 23 Up Genes from GEN3VA; Human Vero E6 cells; Accession: GSE30589 Platform: GPL570 Entry 4
Homo sapiens, Enrichr library COVID-19 Related Gene Sets 2021

Study: GSE30589
Set type: gene sets from coronavirus studies: infection signatures, host interactors and screen hits
Resource: https://maayanlab.cloud/covid19/

Genes (23):
- CCL2 (C-C motif chemokine ligand 2)
- CXCL10 (C-X-C motif chemokine ligand 10)
- CYP11B2 (cytochrome P450 family 11 subfamily B member 2)
- DHRS2 (dehydrogenase/reductase 2)
- DNAJB1 (DnaJ heat shock protein family (Hsp40) member B1)
- DUSP1 (dual specificity phosphatase 1)
- EGR1 (early growth response 1)
- FOS (Fos proto-oncogene, AP-1 transcription factor subunit)
- HMX1 (H6 family homeobox 1)
- HSPA1A (heat shock protein family A (Hsp70) member 1A)
- HSPH1 (heat shock protein family H (Hsp110) member 1)
- IFNL1 (interferon lambda 1)
- IL17C (interleukin 17C)
- NEURL3 (neuralized E3 ubiquitin protein ligase 3)
- NFKBIA (NFKB inhibitor alpha)
- NFKBIZ (NFKB inhibitor zeta)
- NR4A2 (nuclear receptor subfamily 4 group A member 2)
- PIM3 (Pim-3 proto-oncogene, serine/threonine kinase)
- RGS2 (regulator of G protein signaling 2)
- SSC4D (scavenger receptor cysteine rich family member with 4 domains)
- TCF15 (transcription factor 15)
- TNFAIP3 (TNF alpha induced protein 3)
- ZC3H12A (zinc finger CCCH-type containing 12A)
